Organism: Candida parapsilosis CDC317
Source: Gene Ontology annotations
Aspect: biological process
Evidence codes: IEA electronic annotation

Genes annotated directly (1):
- CPAR2_702230 (Ran guanyl-nucleotide exchange factor): acts upstream of or within, IEA

GO term: Ran protein signal transduction
An intracellular signaling cassette in which a small monomeric GTPase of the Ran subfamily relays a signal.
Identifier: GO:0031291
Parent terms: is a small GTPase-mediated signal transduction
